# GPR180

Organism: Homo sapiens
Source: miEAA, NPInter mature

microRNAs (54):
- hsa-miR-1179
- hsa-miR-124-3p
- hsa-miR-1297
- hsa-miR-1305
- hsa-miR-130a-3p
- hsa-miR-135a-5p
- hsa-miR-135b-3p
- hsa-miR-137-3p
- hsa-miR-154-3p
- hsa-miR-16-1-3p
- hsa-miR-1827
- hsa-miR-195-3p
- hsa-miR-200b-3p
- hsa-miR-200c-3p
- hsa-miR-221-3p
- hsa-miR-222-3p
- hsa-miR-224-3p
- hsa-miR-23a-3p
- hsa-miR-23b-3p
- hsa-miR-25-3p
- hsa-miR-26a-2-3p
- hsa-miR-26b-3p
- hsa-miR-3065-3p
- hsa-miR-3145-3p
- hsa-miR-3159
- hsa-miR-32-3p
- hsa-miR-335-3p
- hsa-miR-363-3p
- hsa-miR-367-3p
- hsa-miR-371a-3p
- hsa-miR-374a-3p
- hsa-miR-374b-3p
- hsa-miR-376c-3p
- hsa-miR-377-3p
- hsa-miR-424-3p
- hsa-miR-4269
- hsa-miR-429
- hsa-miR-487a-3p
- hsa-miR-496
- hsa-miR-506-3p
- hsa-miR-520d-3p
- hsa-miR-524-3p
- hsa-miR-541-3p
- hsa-miR-548c-3p
- hsa-miR-548l
- hsa-miR-548n
- hsa-miR-549a-3p
- hsa-miR-551b-3p
- hsa-miR-561-3p
- hsa-miR-590-3p
- hsa-miR-621
- hsa-miR-873-5p
- hsa-miR-92a-1-5p
- hsa-miR-92b-3p
